lung small cell carcinoma
Homo sapiens, DISEASES (Jensen lab), experiments channel; confidence from 1 to 5

A lung carcinoma that has material basis in primitive-appearing cells that are smaller than normal cells and is located in the lung.

Identifier: DOID:5409
Synonyms: oat cell carcinoma of lung; oat cell lung cancer; small cell cancer of the lung; small cell carcinoma of lung; small cell lung cancer; small cell neuroendocrine carcinoma
Parent terms: is a small cell carcinoma; is a neuroendocrine carcinoma; is a bronchus carcinoma; is a lung carcinoma

Genes annotated directly: confidence 2, TIGA (6):
- CHRNA3 (cholinergic receptor nicotinic alpha 3 subunit)
- CHRNA5 (cholinergic receptor nicotinic alpha 5 subunit)
- CHRNB4 (cholinergic receptor nicotinic beta 4 subunit)
- HYKK (hydroxylysine kinase)
- IREB2 (iron responsive element binding protein 2)
- PSMA4 (proteasome 20S subunit alpha 4)

Genes annotated directly: confidence 1, TIGA (10):
- N4BP2L1 (NEDD4 binding protein 2 like 1)
- N4BP2L2 (NEDD4 binding protein 2 like 2)
- HLA-B (major histocompatibility complex, class I, B)
- IKZF1 (IKAROS family zinc finger 1)
- FRY (FRY microtubule binding protein)
- ADAMTS7 (ADAM metallopeptidase with thrombospondin type 1 motif 7)
- BRCA2 (BRCA2 DNA repair associated)
- MORF4L1 (mortality factor 4 like 1)
- SPMIP7 (sperm microtubule inner protein 7)
- ZAR1L (zygote arrest 1 like)
